endoplasmic reticulum
Nakaseomyces glabratus CBS 138, Gene Ontology annotations

The irregular network of unit membranes, visible only by electron microscopy, that occurs in the cytoplasm of many eukaryotic cells. The membranes form a complex meshwork of tubular channels, which are often expanded into slitlike cavities called cisternae. The ER takes two forms, rough (or granular), with ribosomes adhering to the outer surface, and smooth (with no ribosomes attached).

Identifier: GO:0005783
Synonyms: ER
Parent terms: is a intracellular membrane-bounded organelle; part of cytoplasm; part of endomembrane system
Child terms with annotated genes: endoplasmic reticulum lumen (1); rough endoplasmic reticulum (1); perinuclear endoplasmic reticulum (9); endoplasmic reticulum subcompartment (33); endoplasmic reticulum protein-containing complex (5)
Aspect: cellular component
Evidence codes: IEA electronic annotation; ISO sequence orthology

Genes annotated directly (3):
- PEX11 (Pex11p): located in, ISO PMID:16978390
- PEX19 (Pex19p): located in, ISO PMID:16978390
- PEX3 (Pex3p): located in, ISO PMID:16978390

Genes annotated directly: located in, IEA (18):
- CAGL0J02068g
- CAGL0M08712g
- CAGL0G05786g
- CAGL0C01727g
- KAR2 (Hsp70 family ATPase KAR2)
- CAGL0M05593g
- CAGL0K00297g
- CAGL0H04961g
- CAGL0B01991g
- CAGL0M10615g
- CAGL0K12452g
- CWH43 (Cwh43p)
- CAGL0L10670g
- CAGL0L01419g
- CAGL0F01089g
- CAGL0I04312g
- CAGL0D00242g
- CAGL0H06919g

Further genes annotated to more specific terms (32):
CAGL0A04191g, CAGL0C03069g, CAGL0E03201g, CAGL0F03597g, CAGL0G01188g, CAGL0G03773g, CAGL0H00220g, CAGL0H01485g, CAGL0H04543g, CAGL0H05731g, CAGL0H07117g, CAGL0I00330g, CAGL0I00418g, CAGL0I05786g, CAGL0I09812g, CAGL0J03674g, CAGL0K04147g, CAGL0K05203g, CAGL0K12760g, CAGL0L02343g, CAGL0L07216g, CAGL0M00220g, CAGL0M08448g, CAGL0M10571g, CWH41,
ERG11, ERG9, GEM1, GPI14, MDM34, PBN1, PMT2
